Organism: Dictyostelium discoideum
Source: Gene Ontology annotations
Aspect: molecular function
Evidence codes: IBA biological aspect of ancestor; IEA electronic annotation

Genes annotated directly (4):
- DDB_G0276805 (hypothetical protein): enables, IEA
- mtaA (XMAP215 family protein): enables, IEA
- tbcB (tubulin folding cofactor B): enables, IBA
- eb1 (microtubule-associated protein EB1): enables, IBA

GO term: microtubule plus-end binding
Binding to the plus end of a microtubule.
Identifier: GO:0051010
Parent terms: is a microtubule binding
